# colorectal cancer, hereditary nonpolyposis, type 7

Organism: Homo sapiens
Source: GenCC gene-disease validity submissions

Genes (1):
- MLH3 (mutL homolog 3): limited (autosomal recessive, Ambry Genetics); limited (autosomal dominant, Ambry Genetics); limited (autosomal dominant, ClinGen) PMID:10615123 PMID:11292842; moderate (autosomal dominant, Laboratory for Molecular Medicine)

Identifier: MONDO:0013725
